Organism: Gallus gallus
Source: Gene Ontology annotations
Aspect: molecular function
Evidence codes: IEA electronic annotation; ISS sequence or structural similarity

Genes annotated directly (1):
- HDAC3 (histone deacetylase 3): enables, IEA; ISS

GO term: histone isonicotinyllysine deisonicotinylase activity
Catalysis of the reaction: N(6)-isonicotinyl-L-lysyl-[protein] + H2O = isonicotinate + L-lysyl-[protein].
Identifier: GO:0140229
Parent terms: is a histone modifying activity
